P-type divalent copper transporter activity (GO:0043682)
Homo sapiens, miEAA, GO Annotations indirect mature

microRNAs (38):
hsa-miR-4501, hsa-miR-297, hsa-miR-1257, hsa-miR-7-1-3p, hsa-miR-3924, hsa-miR-92a-3p, hsa-miR-335-5p, hsa-miR-4517, hsa-miR-567, hsa-miR-190a-3p, hsa-miR-122-5p, hsa-miR-5688, hsa-miR-615-3p, hsa-miR-98-5p, hsa-miR-148b-3p, hsa-miR-26b-5p, hsa-miR-3065-5p, hsa-miR-26a-5p, hsa-miR-92b-3p, hsa-miR-320a-3p, hsa-miR-495-3p, hsa-miR-9-5p, hsa-miR-511-3p, hsa-miR-32-5p, hsa-miR-7-2-3p,
hsa-miR-5580-3p, hsa-miR-493-5p, hsa-miR-5583-3p, hsa-miR-27a-3p, hsa-miR-5011-5p, hsa-miR-5579-5p, hsa-miR-3529-3p, hsa-miR-1277-5p, hsa-miR-27b-3p, hsa-miR-222-3p, hsa-miR-223-5p, hsa-miR-6867-5p, hsa-miR-616-5p
